GO term: proteasome storage granule
Species: Schizosaccharomyces pombe
Database: Gene Ontology annotations
Description: An aggregation of proteasome core protease (CP) and regulatory particle (RP) complexes that localizes in the cytoplasm as dot-like structures when cells are in a quiescent state.
Identifier: GO:0034515
Parent terms: is a intracellular membraneless organelle; part of cytoplasm
Aspect: cellular component
Evidence codes: IBA biological aspect of ancestor; IDA direct assay; IEA electronic annotation

Genes annotated directly (3):
- mts4 (proteasome regulatory particle base subunit RPN1): is active in, IBA
- rpn11 (proteasome regulatory particle lid subunit RPN11): is active in, IDA (existence overlaps cell quiescence) PMID:18504300 | located in, IEA
- rpn2 (proteasome regulatory subunit Rpn2): is active in, IBA
